Organism: Schizosaccharomyces pombe
Source: Gene Ontology annotations
Aspect: molecular function
Evidence codes: IBA biological aspect of ancestor; IEA electronic annotation

Genes annotated directly (1):
- ate1: enables, IEA; IBA

GO term: arginyl-tRNA--protein transferase activity
Catalysis of the reaction: an N-terminal L-alpha-aminoacyl-[protein] + L-arginyl-tRNA(Arg) = H+ + N-terminal L-arginyl-L-amino acid-[protein] + tRNA(Arg).
Identifier: GO:0004057
Synonyms: arginyl-tRNA protein transferase activity
Parent terms: is a aminoacyltransferase activity; is a catalytic activity, acting on a protein; is a catalytic activity, acting on a tRNA
